# Polr1a (polymerase (RNA) I polypeptide A)

Organism: Mus musculus
Source: TransmiR v3, ChIP-seq

Level 1: binding at a predicted promoter (2):
mmu-mir-6236, mmu-mir-101c
